# BL1075 (AURKB)

Organism: Homo sapiens
Source: Harmonizome dataset NURSA Protein Complexes
Set type: protein complex
Association: protein-protein complex associations by identification of protein in complex recovered using IP-MS
Measurement: protein complex by immuno-precipitation followed by mass spectrometry

Genes (69):
- ACTG1 (actin gamma 1)
- ACTG2 (actin gamma 2, smooth muscle)
- AURKB (aurora kinase B)
- AURKC (aurora kinase C)
- B3GLCT (beta 3-glucosyltransferase)
- CCHCR1 (coiled-coil alpha-helical rod protein 1)
- CDC37 (cell division cycle 37, HSP90 cochaperone)
- CNKSR3 (CNKSR family member 3)
- CNP (2',3'-cyclic nucleotide 3' phosphodiesterase)
- DDX21 (DExD-box helicase 21)
- DNTTIP1 (deoxynucleotidyltransferase terminal interacting protein 1)
- EEF1A2 (eukaryotic translation elongation factor 1 alpha 2)
- EEF1G (eukaryotic translation elongation factor 1 gamma)
- EIF4A2 (eukaryotic translation initiation factor 4A2)
- EXOSC2 (exosome component 2)
- EXOSC6 (exosome component 6)
- EXOSC9 (exosome component 9)
- FHL3 (four and a half LIM domains 3)
- HDAC1 (histone deacetylase 1)
- HDAC2 (histone deacetylase 2)
- HNRNPM (heterogeneous nuclear ribonucleoprotein M)
- HNRNPR (heterogeneous nuclear ribonucleoprotein R)
- HNRNPU (heterogeneous nuclear ribonucleoprotein U)
- HSP90AA1 (heat shock protein 90 alpha family class A member 1)
- HSP90AB1 (heat shock protein 90 alpha family class B member 1)
- HSPA1B (heat shock protein family A (Hsp70) member 1B)
- HSPA2 (heat shock protein family A (Hsp70) member 2)
- HSPA5 (heat shock protein family A (Hsp70) member 5)
- HSPA6 (heat shock protein family A (Hsp70) member 6)
- HSPA8 (heat shock protein family A (Hsp70) member 8)
- INCENP (inner centromere protein)
- KANK2 (KN motif and ankyrin repeat domains 2)
- KIFC1 (kinesin family member C1)
- LMNA (lamin A/C)
- MAD1L1 (mitotic arrest deficient 1 like 1)
- MAPT (microtubule associated protein tau)
- MIDEAS (mitotic deacetylase associated SANT domain protein)
- MIOS (meiosis regulator for oocyte development)
- MTREX (Mtr4 exosome RNA helicase)
- MYH9 (myosin heavy chain 9)
- NAT10 (N-acetyltransferase 10)
- NUCLEOLIN (nucleolin multifunctional protein)
- NUMA1 (nuclear mitotic apparatus protein 1)
- PCSK9 (proprotein convertase subtilisin/kexin type 9)
- POLDIP3 (DNA polymerase delta interacting protein 3)
- PRKDC (protein kinase, DNA-activated, catalytic subunit)
- PRPF19 (pre-mRNA processing factor 19)
- RPL11 (ribosomal protein L11)
- RPL13 (ribosomal protein L13)
- RPL3 (ribosomal protein L3)
- RPL4 (ribosomal protein L4)
- RPLP0 (ribosomal protein lateral stalk subunit P0)
- RPS3 (ribosomal protein S3)
- RPS3A (ribosomal protein S3A)
- RUVBL2 (RuvB like AAA ATPase 2)
- SF3B3 (splicing factor 3b subunit 3)
- SMARCE1 (SWI/SNF related BAF chromatin remodeling complex subunit E1)
- SPACA7 (sperm acrosome associated 7)
- TMPO (thymopoietin)
- TOP2A (DNA topoisomerase II alpha)
- TOP2B (DNA topoisomerase II beta)
- TUBA1C (tubulin alpha 1c)
- TUBA3E (tubulin alpha 3e)
- TUBB (tubulin beta class I)
- TUBB2A (tubulin beta 2A class IIa)
- TUBB4B (tubulin beta 4B class IVb)
- TUBB6 (tubulin beta 6 class V)
- VIM (vimentin)
- XRCC6 (X-ray repair cross complementing 6)
